GO term: thioredoxin-disulfide reductase (NADPH) activity
Species: Saccharomyces cerevisiae S288C
Database: Gene Ontology annotations
Description: Catalysis of the reaction: thioredoxin-dithiol + NADP+ = thioredoxin-disulfide + H+ + NADPH.
Identifier: GO:0004791
Synonyms: NADPH:oxidized thioredoxin oxidoreductase activity; thioredoxin reductase (NADPH) activity; thioredoxin-disulfide reductase (NADP) activity
Parent terms: is a antioxidant activity; is a protein-disulfide reductase [NAD(P)H] activity
Aspect: molecular function
Evidence codes: IBA biological aspect of ancestor; IDA direct assay; IEA electronic annotation; RCA reviewed computational analysis

Genes annotated directly (2):
- TRR1 (thioredoxin-disulfide reductase TRR1): enables, IDA PMID:7961686; IEA; IBA; RCA
- TRR2 (thioredoxin-disulfide reductase TRR2): enables, IDA (has input TRX3) PMID:10037727; IEA; IBA; RCA
